GO term: diadenosine polyphosphate metabolic process
Species: Schizosaccharomyces pombe
Database: Gene Ontology annotations
Description: The chemical reactions and pathways involving diadenosine polyphosphate, a derivative of the nucleoside adenosine with phosphate groups attached.
Identifier: GO:0015959
Synonyms: diadenosine polyphosphate metabolism
Parent terms: is a nucleotide metabolic process
Child terms with annotated genes: diadenosine polyphosphate biosynthetic process (1); diadenosine polyphosphate catabolic process (3)
Aspect: biological process
Evidence codes: IDA direct assay

Genes annotated directly (1):
- aps1 (diadenosine 5',5'''-p1,p6-hexaphosphate hydrolase Aps1): involved in, IDA PMID:10090752

Further genes annotated to more specific terms (3):
- aph1 (bis(5'-nucleosidyl)-tetraphosphatase)
- grs1 (glycine--tRNA (Gly) ligase Grs1)
- nit1 (nitrilase superfamily protein)
